Organism: Rattus norvegicus
Source: Rat Genome Database disease ontology annotations
Evidence codes: ISO sequence orthology

Genes annotated directly (2):
- Apoa5 (apolipoprotein A5): ISO from OMIM; ISO from ClinVar PMID:12915450
- Lpl (lipoprotein lipase): ISO from ClinVar

Disease: HYPERTRIGLYCERIDEMIA 1
Identifier: DOID:9000810
Synonyms: Familial Hypertriglyceridemia; HYPERTRIGLYCERIDEMIA, FAMILIAL; HYTG1
Parent terms: is a Hypertriglyceridemia
